leg disc dorsal compartment
Drosophila melanogaster, Alliance of Genome Resources curated wild-type expression

The dorsal compartment of the leg disc.

Identifier: FBbt:00111538
Synonyms: ventral thoracic disc dorsal compartment
Parent terms: is a imaginal disc dorsal compartment; part of leg disc

Genes expressed here (1):
- bi (bifid): (third instar larval stage, in situ reporter) PMID:23519069
